monoatomic anion transport (GO:0006820)
Homo sapiens, miEAA, GO Annotations indirect mature

microRNAs (250):
hsa-let-7b-5p, hsa-let-7e-5p, hsa-miR-1-3p, hsa-miR-100-5p, hsa-miR-105-5p, hsa-miR-106a-5p, hsa-miR-106b-5p, hsa-miR-10a-5p, hsa-miR-1182, hsa-miR-1205, hsa-miR-1207-5p, hsa-miR-122-5p, hsa-miR-1224-3p, hsa-miR-124-3p, hsa-miR-1244, hsa-miR-1250-3p, hsa-miR-1253, hsa-miR-125b-5p, hsa-miR-1267, hsa-miR-1275, hsa-miR-128-3p, hsa-miR-129-5p, hsa-miR-1296-3p, hsa-miR-1301-3p, hsa-miR-1305,
hsa-miR-1306-5p, hsa-miR-130b-5p, hsa-miR-132-3p, hsa-miR-1321, hsa-miR-142-3p, hsa-miR-143-5p, hsa-miR-149-5p, hsa-miR-15b-5p, hsa-miR-16-5p, hsa-miR-17-5p, hsa-miR-1827, hsa-miR-184, hsa-miR-185-5p, hsa-miR-1909-3p, hsa-miR-191-5p, hsa-miR-1913, hsa-miR-193b-3p, hsa-miR-193b-5p, hsa-miR-194-3p, hsa-miR-196a-5p, hsa-miR-197-3p, hsa-miR-204-3p, hsa-miR-208a-5p, hsa-miR-208b-5p, hsa-miR-20a-5p,
hsa-miR-20b-5p, hsa-miR-21-5p, hsa-miR-217-5p, hsa-miR-2355-3p, hsa-miR-26b-5p, hsa-miR-29a-3p, hsa-miR-302b-5p, hsa-miR-302d-5p, hsa-miR-3065-3p, hsa-miR-3125, hsa-miR-3135b, hsa-miR-3150b-3p, hsa-miR-3156-5p, hsa-miR-3175, hsa-miR-3183, hsa-miR-3187-3p, hsa-miR-3192-5p, hsa-miR-32-5p, hsa-miR-3202, hsa-miR-320a-3p, hsa-miR-320c, hsa-miR-323a-3p, hsa-miR-324-3p, hsa-miR-330-3p, hsa-miR-335-5p,
hsa-miR-33a-3p, hsa-miR-33a-5p, hsa-miR-34a-5p, hsa-miR-34c-5p, hsa-miR-3652, hsa-miR-3663-5p, hsa-miR-367-5p, hsa-miR-3672, hsa-miR-371a-5p, hsa-miR-371b-5p, hsa-miR-372-5p, hsa-miR-373-5p, hsa-miR-378a-5p, hsa-miR-3909, hsa-miR-3914, hsa-miR-3916, hsa-miR-3918, hsa-miR-3926, hsa-miR-3928-3p, hsa-miR-409-3p, hsa-miR-4255, hsa-miR-4306, hsa-miR-4307, hsa-miR-4312, hsa-miR-4313,
hsa-miR-4314, hsa-miR-4328, hsa-miR-4418, hsa-miR-4423-5p, hsa-miR-4430, hsa-miR-4434, hsa-miR-4435, hsa-miR-4447, hsa-miR-4454, hsa-miR-4472, hsa-miR-4476, hsa-miR-449a, hsa-miR-449b-5p, hsa-miR-4512, hsa-miR-4516, hsa-miR-4524a-3p, hsa-miR-4524b-3p, hsa-miR-4525, hsa-miR-455-3p, hsa-miR-4640-3p, hsa-miR-4644, hsa-miR-4646-5p, hsa-miR-4659a-3p, hsa-miR-4659b-3p, hsa-miR-4665-5p,
hsa-miR-4667-3p, hsa-miR-4688, hsa-miR-4691-3p, hsa-miR-4694-3p, hsa-miR-4701-5p, hsa-miR-4716-3p, hsa-miR-4716-5p, hsa-miR-4719, hsa-miR-4723-3p, hsa-miR-4723-5p, hsa-miR-4739, hsa-miR-4753-3p, hsa-miR-4755-3p, hsa-miR-4756-5p, hsa-miR-4763-3p, hsa-miR-4764-3p, hsa-miR-4781-3p, hsa-miR-4784, hsa-miR-4804-5p, hsa-miR-484, hsa-miR-486-3p, hsa-miR-494-3p, hsa-miR-5010-5p, hsa-miR-504-3p, hsa-miR-509-3-5p,
hsa-miR-509-5p, hsa-miR-5193, hsa-miR-5197-5p, hsa-miR-519d-3p, hsa-miR-548a-5p, hsa-miR-548ab, hsa-miR-548ad-5p, hsa-miR-548ae-5p, hsa-miR-548ak, hsa-miR-548am-5p, hsa-miR-548ap-5p, hsa-miR-548aq-5p, hsa-miR-548ar-5p, hsa-miR-548as-5p, hsa-miR-548au-5p, hsa-miR-548ay-5p, hsa-miR-548b-5p, hsa-miR-548bb-5p, hsa-miR-548c-5p, hsa-miR-548d-5p, hsa-miR-548h-5p, hsa-miR-548i, hsa-miR-548j-5p, hsa-miR-548n, hsa-miR-548o-5p,
hsa-miR-548s, hsa-miR-548w, hsa-miR-548y, hsa-miR-559, hsa-miR-5698, hsa-miR-5703, hsa-miR-588, hsa-miR-607, hsa-miR-6131, hsa-miR-6132, hsa-miR-615-3p, hsa-miR-616-5p, hsa-miR-618, hsa-miR-619-5p, hsa-miR-625-5p, hsa-miR-633, hsa-miR-6499-3p, hsa-miR-6501-5p, hsa-miR-6504-3p, hsa-miR-6506-5p, hsa-miR-6715a-3p, hsa-miR-6722-3p, hsa-miR-6727-3p, hsa-miR-6731-5p, hsa-miR-6743-5p,
hsa-miR-6749-3p, hsa-miR-6752-3p, hsa-miR-6758-5p, hsa-miR-676-3p, hsa-miR-6769b-3p, hsa-miR-6790-3p, hsa-miR-6794-5p, hsa-miR-6807-3p, hsa-miR-6808-5p, hsa-miR-6812-3p, hsa-miR-6821-3p, hsa-miR-6825-5p, hsa-miR-6835-3p, hsa-miR-6836-5p, hsa-miR-6843-3p, hsa-miR-6848-3p, hsa-miR-6852-3p, hsa-miR-6856-5p, hsa-miR-6859-5p, hsa-miR-6864-3p, hsa-miR-6866-5p, hsa-miR-6870-5p, hsa-miR-6871-3p, hsa-miR-6875-3p, hsa-miR-6876-5p,
hsa-miR-6887-3p, hsa-miR-6893-5p, hsa-miR-7-5p, hsa-miR-7106-5p, hsa-miR-7109-5p, hsa-miR-7111-3p, hsa-miR-7111-5p, hsa-miR-7113-3p, hsa-miR-744-3p, hsa-miR-744-5p, hsa-miR-7515, hsa-miR-765, hsa-miR-7853-5p, hsa-miR-802, hsa-miR-8055, hsa-miR-8085, hsa-miR-8087, hsa-miR-877-5p, hsa-miR-889-5p, hsa-miR-92a-3p, hsa-miR-92b-3p, hsa-miR-93-5p, hsa-miR-940, hsa-miR-944, hsa-miR-98-5p
